PD218079
Homo sapiens, Probes & Drugs

Targets (7):
- GRIN1 (glutamate ionotropic receptor NMDA type subunit 1): biochemical pActivity 6.84
- GRIN2A (glutamate ionotropic receptor NMDA type subunit 2A): biochemical pActivity 6.84
- GRIN2B (glutamate ionotropic receptor NMDA type subunit 2B): biochemical pActivity 6.84
- GRIN2C (glutamate ionotropic receptor NMDA type subunit 2C): biochemical pActivity 6.84
- GRIN2D (glutamate ionotropic receptor NMDA type subunit 2D): biochemical pActivity 6.84
- GRIN3A (glutamate ionotropic receptor NMDA type subunit 3A): biochemical pActivity 6.84
- GRIN3B (glutamate ionotropic receptor NMDA type subunit 3B): biochemical pActivity 6.84
